Organism: Gallus gallus
Source: Gene Ontology annotations
Aspect: biological process
Evidence codes: IEA electronic annotation; ISS sequence or structural similarity

Genes annotated directly (1):
- NTRK2 (neurotrophic receptor tyrosine kinase 2): involved in, IEA; ISS

GO term: brain-derived neurotrophic factor receptor signaling pathway
The series of molecular signals generated as a consequence of a brain-derived neurotrophic factor receptor binding to one of its physiological ligands.
Identifier: GO:0031547
Synonyms: BDNF receptor signaling pathway; BDNF signalling pathway; brain-derived neurotrophic factor receptor signalling pathway
Parent terms: is a cell surface receptor protein tyrosine kinase signaling pathway
